Organism: Sus scrofa
Source: Gene Ontology annotations
Aspect: molecular function
Evidence codes: IBA biological aspect of ancestor; IDA direct assay; IEA electronic annotation

Genes annotated directly (2):
- ETFDH: enables, IDA PMID:4052375; IDA PMID:9334218; IEA; IBA
- AIFM2 (AIF family member 2): enables, IBA; IEA

GO term: electron-transferring-flavoprotein dehydrogenase activity
Catalysis of the reaction: a ubiquinone + reduced [electron-transfer flavoprotein] = a ubiquinol + H+ + oxidized [electron-transfer flavoprotein].
Identifier: GO:0004174
Parent terms: is a electron transfer activity; is a oxidoreductase activity, acting on the CH-NH group of donors, quinone or similar compound as acceptor
